# TOP3A

Organism: Homo sapiens
Source: Enrichr library BioPlex 2017
Set type: proteins that physically interact with the named protein or belong to its complex
Resource: http://bioplex.hms.harvard.edu/

Genes (20):
OXLD1 ATP5F1D ECHDC2 MARCKSL1 COX7A2 THEM4 SDHB NIT1 MECP2 YBEY SLX1A RMI2 CCDC69 LIG3 BPNT1 TMEM70 METTL2A RMI1 ODAPH MRPL21
